Organism: Xenopus tropicalis
Source: Gene Ontology annotations
Aspect: molecular function
Evidence codes: IBA biological aspect of ancestor

Genes annotated directly (1):
- acox3: enables, IBA

GO term: pristanoyl-CoA oxidase activity
Catalysis of the reaction: (2S)-pristanoyl-CoA + O2 = (2E)-pristenoyl-CoA + H2O2.
Identifier: GO:0016402
Parent terms: is a acyl-CoA oxidase activity
